Central memory CD8+ T cell, Bone marrow, Underlying hematologic malignancy
Homo sapiens, CellMarker 2.0

Cell Ontology: CL:0000907
Papers: T-cell receptor-α repertoire of CD8+ T cells following allogeneic stem cell transplantation using next-generation sequencing. Haematologica 2019 (PMID 30262565)
Tissue: Bone marrow
Condition: Underlying hematologic malignancy

Marker genes (1):
- CCR7 (C-C motif chemokine receptor 7): experiment (PMID 30262565)
